Organism: Caenorhabditis elegans
Source: WormEnrichr library RNAi Phenotypes WormBase 2018
Set type: genes associated with a phenotype

Genes (13):
- dnc-1 (Dynactin subunit 1;Dynein associated protein domain-containing protein)
- dnc-2 (putative dynactin subunit 2)
- dsh-2 (DiSHevelled related)
- goa-1 (Guanine nucleotide-binding protein G(o) subunit alpha)
- gpa-16 (Guanine nucleotide-binding protein alpha-16 subunit)
- gpr-1 (G-protein regulator 1)
- gpr-2 (G-protein regulator 2)
- gsk-3 (Glycogen synthase kinase-3)
- lin-5 (Spindle apparatus protein lin-5)
- mig-5 (Segment polarity protein dishevelled homolog mig-5)
- mom-2 (Protein mom-2)
- mom-5 (Protein mom-5)
- src-1 (Tyrosine protein-kinase src-1)

Set: spindle rotation defective early emb WBPhenotype:0001107
